Organism: Drosophila melanogaster
Source: FlyEnrichr library GO Molecular Function 2018
Set type: genes annotated to a Gene Ontology molecular function

Genes (13):
- mAChR-A (muscarinic Acetylcholine Receptor, A-type)
- mAChR-B (muscarinic Acetylcholine Receptor, B-type)
- mAChR-C (muscarinic Acetylcholine Receptor, C-type)
- nAChRalpha1 (nicotinic Acetylcholine Receptor alpha1)
- nAChRalpha2 (nicotinic Acetylcholine Receptor alpha2)
- nAChRalpha3 (nicotinic Acetylcholine Receptor alpha3)
- nAChRalpha4 (nicotinic Acetylcholine Receptor alpha4)
- nAChRalpha5 (nicotinic Acetylcholine Receptor alpha5)
- nAChRalpha6 (nicotinic Acetylcholine Receptor alpha6)
- nAChRalpha7 (nicotinic Acetylcholine Receptor alpha7)
- nAChRbeta1 (nicotinic Acetylcholine Receptor beta1)
- nAChRbeta2 (nicotinic Acetylcholine Receptor beta2)
- nAChRbeta3 (nicotinic Acetylcholine Receptor beta3)

Gene set: acetylcholine receptor activity (GO:0015464)
